Organism: Homo sapiens
Source: Enrichr library Rummagene signatures
Set type: gene sets mined from supplementary tables of open-access papers
Resource: https://rummagene.com/

Labelled up (60):
ITM2A TSGA13 KLF14 GJB4 OR11H7 TIPIN TULP1 PRM2 GJA10 ESRP1 PGLYRP1 ANKRD40CL PPP2CB FBXO2 GYS2 ELP6 WDR54 CDKN2AIP TLR4 LAPTM4A RTL6 SLC7A4 VSTM5 TDO2 PRPS1L1
CFAP263 ERI1 ARL14 FANCI BTF3L4 OR10D3 CKAP4 GABRE EPHX3 RBP4 SYCP3 ARMCX3 SAR1A WDR17 TXNDC8 GPRC6A CRY1 YDJC ZNF711 MATN4 RBM45 VSX1 WNT8A XPA TBR1
TMCO5A PTH COA4 A1CF TMC8 PGK2 FASLG CMTR2 SPIN4 CTH

Gene list: PMC9174458-Table 4.xls-pVADvCS Only Up 238-Unnamed 2
Study: PMC9174458
